GO term: plasma membrane raft organization
Species: Arabidopsis thaliana
Database: Gene Ontology annotations
Description: A process that is carried out at the cellular level which results in the assembly, arrangement of constituent parts, or disassembly of plasma membrane rafts.
Identifier: GO:0044857
Parent terms: is a membrane raft organization; part of plasma membrane organization
Aspect: biological process
Evidence codes: IDA direct assay

Genes annotated directly (1):
- HIR2 (SPFH/Band 7/PHB domain-containing membrane-associated protein family): involved in, IDA PMID:42107120
